Organism: Drosophila melanogaster
Source: FlyBase phenotype annotations (phenotypic class, or the anatomical structure affected)

Genes whose perturbation gives this phenotype (1):
- Prosap (prosap): Prosap<8k> PMID:29074576; Prosap<D101> PMID:29074576

Phenotype: larval mushroom body calyx glomerulus
Any glomerulus (FBbt:00005386) that is part of some calyx of larval mushroom body (FBbt:00007191).
Identifier: FBbt:00007224
Parent terms: is a glomerulus; is a mushroom body neuropil subdivision; part of calyx of larval mushroom body
